# Neoplasm Seeding

Organism: Homo sapiens
Source: Rat Genome Database disease ontology annotations
Evidence codes: EXP inferred from experiment

The local implantation of tumor cells by contamination of instruments and surgical equipment during and after surgical resection, resulting in local growth of the cells and tumor formation.

Genes annotated directly (1):
- CDH1 (cadherin 1): EXP from CTD PMID:27224422

Identifier: DOID:9007809
Parent terms: is a Neoplasm Metastasis
